# Cortical amygdalar area, posterior part, medial zone

Organism: Mus musculus
Source: Enrichr library Allen Brain Atlas
Set type: genes expressed above or below the brain average in a brain structure
Resource: http://www.brain-map.org/

Up-regulated or higher (301):
Abca8b, Abcc6, Abhd11, Abhd14b, Abhd16a, Abtb1, Acot12, Acvr2a, Adcy6, Adcy8, Adgrl2, Agtr1a, Ahsg, Ak5, Aldh18a1, Alkbh2, Ankrd10, Ap2m1, Arhgap17, Armc10, Armc7, Asb6, Atg10, Rad54l, Auts2,
Axl, Bcat2, Btg3, C11ORF65, C1ORF177, C3ORF14, C6ORF141, Camk2d, Ccdc137, Ccdc42, Ccnb3, Ccny, Cd247, Cdc14b, Cdh13, Cdh4, Cdhr1, Cdrt4, Cenpn, Cer1, Cetn3, Chchd6, Chic2, Chmp2b, Clec11a,
Clspn, Cmbl, Cmpk1, Cmtm4, Cnot1, Col23a1, Col5a2, Colgalt1, Cops8, Cox16, Cpne2, Cpt1c, Crb1, Crim1, Crtc2, Dach1, Ddx39a, Dennd1a, Dhrs11, Dmwd, Dnajc16, Dppa2, E2f2, E2f4, Ecel1,
Edar, Efna1, Egln2, Eif2b2, Eif3b, Eif4a3, Eml6, Entr1, Erlec1, Erlin1, Ern2, Esr1, Erf, Fam162a, Fam181b, Fance, Fbxl6, Fcho2, Fem1a, Fgf13, Fgf4, Filip1, Fjx1, Fndc7, Foxb1,
Foxd1, Foxl1, Foxo1, Fyco1, Fzd3, Gcc2, Glt8d2, Gmip, Gng7, Gpr85, Gprc6a, Gps2, Grhl1, Grxcr2, Gspt2, Hand1, Haus8, Ppox, Hinfp, HIST1H2BI, Hlcs, Hnf1b, Cpd, Hoxa9, Hps1,
Hsd17b10, Ikzf1, Il2rg, Ilkap, Ints4, Ipo13, Kcnc4, Kcng3, Kcnv2, Kctd4, Kctd6, Kif15, Kin, Kng1, Kremen2, Krt23, L2hgdh, Lancl2, Lhx2, Lipk, Lman2l, Lmo7, Lrrc42, Lypd1, Mael,
Mapk3, Mapkapk2, Marcksl1, Mdp1, Meig1, Met, Mip, Mkln1, Moxd1, Mrps31, Msh3, Mtfp1, Myh11, N4bp2l1, Ncor1, Ndufv3, Nectin1, Nfu1, Nhsl1, Nkain2, Nle1, Nol11, Nr2f1, Nr2f6, Nucb2,
Nup43, Nvl, Omg, Otof, Otulinl, Oxtr, P2ry12, Pak3, Parp14, Pax9, Pde6a, Pde9a, Pdk1, Pea15a, Per2, Pfkfb4, Phf23, Pip5k1b, Pkhd1, Pkia, Pkig, Plcz1, Plek2, Plscr4, Plxnc1,
Plxnd1, Pnck, Poc1a, Poglut2, Polr2k, Popdc1, Ppm1g, Ppm1j, Ppp1r7, Ppp2ca, Prkcz, Ptger4, Pth2r, Ptpn1, Ptrh2, Pxn, Rab27a, Ralgps2, Rapgef4, Rcc1l, Rfx3, Rgs14, Rhbdf2, Rnf121, Rnf130,
Rnpepl1, Rreb1, Rspo3, Rxrg, Saa1, Sdcbp2, Selenok, Serp2, Shmt1, Sidt1, Six1, Slc15a1, Slc16a14, Slc17a4, Slc25a22, Slc25a35, Slc26a2, Slc2a10, Slc2a3, Slc44a3, Slco4a1, Smoc1, Smpd4, Smpdl3b, Sorbs2,
Spem1, Spryd4, Ssr3, Sstr1, St14, Stc1, Stn1, Strc, Tada2a, Tasp1, Tceal9, Tek, Tgfb3, Tgfbr1, Thap1, Thbs3, Thra, Tmem218, Tmem9, Tmlhe, Tnfaip8l3, Tox3, Trh, Trhr, Trim24,
Trim25, Trmt5, Trpc7, Trpv1, Tsc22d1, Twsg1, Ube2a, Unc5d, Usp16, Usp24, Vil1, Wdr13, Wdr74, Wnt1, Wwp2, Xkr8, Xpo7, Xrcc6, Yap1, Yipf5, Ypel1, Zbtb35, Zdhhc6, Zfp57, ZNF226,
Zxdc

Down-regulated or lower (300):
Cox5a, Enpp2, Hcn3, Cd9, Rgs5, Vim, Fgf18, Ptgfr, Dbx1, Plekhb1, Efhc2, Klhl1, Kcnj10, Ca2, Slc7a10, Uqcr10, Fa2h, Klhl9, Tsc22d3, Mid2, Cntn6, Samd10, Phactr4, Slc44a1, Med21,
Rprd1b, Setbp1, Ano10, Ppp1r14a, Sema6d, Ppp2r3a, Vcl, Gnrhr, Nus1, Zan, Nmral1, Pax4, Plekhg3, Pola1, Clec5a, Plp1, Spesp1, Arrdc5, Shcbp1, Hjurp, Slc45a1, Fgfr2, Zfp689, TRIM6-TRIM34, Nudcd1,
Tpst2, Arhgef10l, Hmmr, Atp1a2, Cd109, Kif5a, Mbp, Map4k2, Scn4b, Spsb1, Itgb1, Cldn22, Tmem41b, Pcdhb11, Tspan2, Cldn11, Anxa5, Ergic2, Ptgds, Elovl5, Phgdh, Minpp1, Fam170b, Esam, Arfgef2,
H1f6, Phlpp1, Lpar1, Map2k6, Mkrn3, Klk6, Padi2, Pym1, Ankrd24, Kcnip4, Sox13, Nfatc2, Letm2, Mobp, Stxbp3, Cmtm5, Scn1a, Pstpip2, Msi1, Prkcb, Dock11, Dck, Idh2, Cdh18, Rad50,
Nxph4, Tom1l2, Itpk1, Gatm, Lypla1, Ahnak, Rasa4, Cpm, Drd5, Trmu, Rnf152, Snx19, Edn1, Icam1, Ndufb5, Rasal3, Tmem207, Paqr8, Csf1, Sirt2, CYP2F1, Gsn, Psmb9, C1ql4, Osbpl9,
Pptc7, Rbms1, C9ORF50, Usp6nl, Lipf, Gab1, Ugt8a, Dnhd1, ZNF91, Nfatc3, Unc5cl, Sorbs3, Gsr, Tchp, Ppard, Plcl1, Tubb4a, Ndufab1, Lrrc8c, Parvb, Tmem169, Nsmaf, Ctps1, Nipal4, Fnbp1,
Ccm2, Ltc4s, Rasgrp2, Erbb3, Cebpg, Vwf, Qdpr, Cyb5d1, Trim16, Ern1, Mpzl1, Pip5kl1, Hcfc1r1, Nfasc, Carmil1, Rab44, Immt, Plod1, Cadps, Kcnh2, Paqr5, Gpx4, Rufy2, Coro6, Acss2,
Fn3k, Antkmt, Syt15, FAM205A, Gramd2b, Il6st, Scrt1, Iqsec1, Klc4, Pnpla6, Cdh20, Prdx1, Chchd10, Unc5b, Fads6, Nif3l1, Mrps11, Hjv, Fam170a, Fbxo3, Hpf1, Cryab, Arhgef15, Mcam, Trim66,
Sgk1, Mag, Fhod3, Cd82, Sod1, Lgi4, Sod3, Slc38a2, Eogt, Timm23, Septin4, Emb, Gip, Ephb1, Ddr1, Copa, Syt5, Aldh2, Myo10, C9orf72, Fsd1, Snupn, Or10q1, Urod, Ppm1n,
Plcb4, Fmnl3, Csrp1, Pcdhb8, Cntn2, Hapln4, Clic4, Plxnb3, Slc12a2, Cacna2d2, Nalcn, Adipor2, KIAA0930, Pappa, Enpep, Prom1, Slc25a39, Adss1, Ccdc120, Kif13a, Suclg1, Opalin, Psat1, Kifc3, Ptchd1,
Llgl1, Fndc5, Gpr179, Ccr4, Tspan17, Stk33, Frmd8, Hivep1, Cpeb2, Plekhh1, Afp, Gemin6, C9ORF69, Npc1, Cdr2l, Lynx1, Flt3, Slc28a3, Lgi3, C2ORF44, Edil3, Ankrd34b, Phospho1, Pnn, Hcn2,
Oat, Ttyh2, Abca7, Th, Inpp5a, Ttbk2, C12ORF73, Tcirg1, Chml, Mog, Rgs11, Fmo3, G6pdx, Tns1, Arhgef40, Col11a2, Rbpjl, Lrrc10b, Ndrg1, Spast, C9ORF171, Adamtsl3, Aspa, Ddx19b, Itfg2
